ATF6 (activating transcription factor 6)
Homo sapiens, DoRothEA

Confidence scale: A (highest, curated) to E (lowest, predicted from motifs or co-expression)

Confidence A, positive mode of regulation (10):
SRF, DDIT3, CALR, DNAJC3, HSP90B1, SEL1L, XBP1, HSPA5, ATP2A2, RTN3
